meiotic DNA double-strand break formation involved in reciprocal meiotic recombination
Caenorhabditis elegans, Gene Ontology annotations

The cell cycle process in which double-strand breaks are generated at defined hotspots throughout the genome during meiosis I resulting in meiotic recombination. Meiotic recombination is the cell cycle process in which double strand breaks are formed and repaired through a double Holliday junction intermediate.

Identifier: GO:0010780
Parent terms: is a meiotic DNA double-strand break formation; part of reciprocal meiotic recombination
Aspect: biological process
Evidence codes: IGI genetic interaction

Genes annotated directly (2):
- him-5 (High Incidence of Males (increased X chromosome loss)): involved in, IGI with rec-1 PMID:26385965
- rec-1 (uncharacterized protein): involved in, IGI with him-5 PMID:26385965
